# 3-methylglutaconic aciduria type 8

Organism: Homo sapiens
Source: GenCC gene-disease validity submissions

Genes (1):
- HTRA2 (HtrA serine peptidase 2): definitive (autosomal recessive, ClinGen) PMID:11604410 PMID:14534547; strong (autosomal recessive, Labcorp Genetics (formerly Invitae)) PMID:25531304 PMID:27208207; strong (autosomal recessive, G2P) PMID:27696117 PMID:38304066; strong (autosomal recessive, PanelApp Australia) PMID:27208207 PMID:27696117; 1 more

Identifier: MONDO:0044723
